GO term: hyperosmotic response
Species: Danio rerio
Database: Gene Ontology annotations
Description: Any process that results in a change in state or activity of a cell or an organism (in terms of movement, secretion, enzyme production, gene expression, etc.) as a result of detection of, or exposure to, a hyperosmotic environment, i.e. an environment with a higher concentration of solutes than the organism or cell.
Identifier: GO:0006972
Synonyms: HOG response; hypertonic response; response to hypertonicity
Parent terms: is a response to osmotic stress
Child terms with annotated genes: cellular hyperosmotic response (2)
Aspect: biological process
Evidence codes: IDA direct assay

Genes annotated directly (1):
- dclk2a (doublecortin like kinase 2a): acts upstream of or within, IDA PMID:24582561

Further genes annotated to more specific terms (2):
ninj1, stk39
